# aspartate 1-decarboxylase activity

Organism: Rattus norvegicus
Source: Gene Ontology annotations
Aspect: molecular function
Evidence codes: IEA electronic annotation; ISO sequence orthology; ISS sequence or structural similarity

Catalysis of the reaction: L-aspartate = beta-alanine + CO2.

Genes annotated directly (2):
- Csad (cysteine sulfinic acid decarboxylase): enables, IEA; ISS; ISO
- Gadl1 (glutamate decarboxylase-like 1): enables, ISO

Identifier: GO:0004068
Parent terms: is a carboxy-lyase activity
